# Plxnc1

Organism: Mus musculus
Source: miEAA, NPInter mature

microRNAs (12):
mmu-miR-384-3p, mmu-miR-128-3p, mmu-miR-30c-2-3p, mmu-miR-337-3p, mmu-miR-485-3p, mmu-miR-30b-3p, mmu-miR-452-3p, mmu-miR-380-3p, mmu-miR-30d-5p, mmu-miR-30e-3p, mmu-miR-1962, mmu-miR-30a-3p
